Immune System Phenotype MP:0005387
Mus musculus, Enrichr library MGI Mammalian Phenotype Level 4 2024

Set type: genes associated with a phenotype
Resource: http://www.informatics.jax.org/

Genes (17):
Lrrc8d, Ppp1r18, Tmprss6, Stx4a, Cpm, Socs4, Ube3c, Abcg8, Pax5, Pank2, Ccr1, Bach2, Cchcr1, Nub1, Ppp3cb, Gpatch4, Parp1
